Organism: Mus musculus
Source: Mouse Genome Informatics, Mammalian Phenotype annotations of single-gene genotypes

Genes whose perturbation gives this phenotype (2):
- Morc2a (microrchidia 2A): Morc2a<em1(IMPC)Wtsi>/Morc2a<em1(IMPC)Wtsi>
- Fgf10 (fibroblast growth factor 10): Fgf10<tm1Ska>/Fgf10<tm1Ska> PMID:9916808

Phenotype: absent humerus
missing one or both of the bones of the forelimb that articulates with the scapula above and the radius and ulna below
Identifier: MP:0004352
Parent terms: is a abnormal humerus morphology
